KLHL22
Homo sapiens, miEAA, miRTarBase mature

microRNAs (2):
hsa-miR-615-3p, hsa-miR-193b-3p
